Specific Granule Deficiency 1
Homo sapiens, Rat Genome Database disease ontology annotations

Identifier: DOID:9009082
Synonyms: SGD1
Parent terms: is a Specific Granule Deficiency
Evidence codes: IAGP association of genotype and phenotype

Genes annotated directly (1):
- CEBPE (CCAAT enhancer binding protein epsilon): IAGP from ClinVar; IAGP from OMIM; IAGP from ClinVar PMID:11313242; 3 more
